Organism: Homo sapiens
Source: Enrichr library Enrichr Users Contributed Lists 2020
Set type: gene lists contributed by users
Resource: https://maayanlab.cloud/Enrichr

Genes (1735):
OR2H2, IFNG, TYMS, HMCN1, GPR55, CEACAM21, DNAJC13, SLCO1B3, VSX2, SOX5, OR2T29, FIGN, PDZRN4, TBX20, CNGA1, HHIP, TSPYL6, POP7, GNGT1, PDE1C, OR7C1, AKAP3, SERPINB2, STMN2, ADAMTS14,
MYH13, NME5, ELANE, YIPF7, MNS1, CABIN1, DEFB113, TMT1B, KCNQ5, SPRR2B, SNF8, CCL15, CBLN2, CRCT1, COL2A1, KIR2DL4, EPB41L3, SLC14A2, MCTP1, PPP4R4, KIRREL3, PDGFD, AADAC, GUF1, LSAMP,
OR5P2, KIR2DL3, KIF26A, CTCFL, PTTG2, DBX2, DCBLD2, MIR124-1, LIPI, SRPRB, MS4A5, TRIM58, ST6GAL2, KIR2DS4, EDN3, OR10X1, SLC25A46, KRT6C, SLC39A10, NPY5R, PPIG, LILRB2, MOS, KRTAP4-3, UBASH3A,
TBCEL, HIGD2B, OR4D1, CHRNA7, AKR1B10, TRIM71, VGF, CABP2, ANP32A, KRTAP27-1, FAT1, TCHHL1, GRID2, FLT1, SYT15, NPFFR1, MIR30C2, TBC1D19, DEFB125, LAMA2, RBM26, RNF180, IGF2BP2, MIR181B1, KRTAP10-2,
TNFAIP3, MCOLN3, HELT, KRTAP7-1, TMEM215, IFNA16, PDE8A, LILRA3, KCNA4, PCDHA13, KRTAP3-1, PSG7, ASCL1, HPSE2, HS3ST3B1, POU4F1, KCNV1, LANCL2, TSKU, LILRA2, ADAMTS9, ADAD1, TMPRSS11F, C6, WNT16,
PCDH9, PLXNC1, IFNA5, HMX3, MIR653, DEFB116, ZIC3, SMAD5, SLC17A6, GALR1, DEFB110, KCNB2, BCL11B, SPRR2E, BHLHE41, CASP4, HOXC13, SRD5A2, UNC5D, TTPA, TNFSF13B, KRT10, SP6, ARL6IP5, CEACAM6,
EPN3, SLPI, MDFIC, GRM3, LCORL, OR5B3, OCRL, MEIS3, SCFD2, TYRP1, ARL15, PRDM13, REM1, PROX1, ZNF518A, UCK2, FABP2, ACTR5, OR10G4, PRKG2, OR7A10, NEUROD4, ANP32D, CCL23, SP140,
IGF2R, ITIH2, SLITRK1, HBD, KRTAP8-1, PROK2, EPHA7, ROBO2, FBXW12, CSMD3, DUSP19, OR8B4, SLC6A15, OTC, IL15, UNC5C, GABRQ, OR8B2, KRT6B, BCL2, CRNN, HOXB9, BIN2, DMRT1, SEC22B,
DEFB118, PTH, IGF2BP1, PPP1R14C, OR3A1, IRF4, QKI, RPP30, ADAMTS19, MIRLET7G, S100A7A, COL24A1, XIRP2, OR12D2, CD300E, HACE1, FLG2, CWH43, CYP2A7, FLI1, ZNF880, KRT20, CDH18, SERPINB12, SSTR1,
GXYLT2, GLRA3, HTR2A, PLXDC2, KLK8, GPR101, PCDH18, TMEM132B, OR11L1, OR10H5, KIF5C, SORCS3, NEUROG2, LELP1, OR8J2, IQCJ, MIAT, MMRN1, ERN2, ISM1, PRRG1, OR10G9, KRTAP4-5, COPG2, HLA-DQB2,
NPSR1, RTP4, OR52B2, SYT3, TMEM132C, CD34, OR9A4, OR2AT4, GNG11, OR2A2, OR9G4, LRRC3B, SLITRK5, BTBD3, ESM1, PDE6B, TCHH, COL5A3, FOXC1, OR2C1, NDUFB4, TRHR, NCOA7, LYPD1, OR1N1,
ZFP57, KIR2DS5, GOSR2, NKX1-2, SLIT2, MEIS3P1, OR8K1, TRHDE, ZCCHC2, TWIST1, KCNJ16, TMEM74, PTPRD, HLA-DQB1, PRDM8, IVL, ZDHHC2, ABCA8, SLITRK4, IGSF11, COL8A1, SCN5A, DEFB126, ELMOD1, SPRR2F,
NRXN2, SPATA3, ATOH7, TAF1L, NAF1, AGAP2, PPP3R2, RASGEF1A, SLC25A31, PCDH17, KIF2B, FOLR3, CD200R1, TERF1, MIR125B1, GNRHR, SFRP2, HAS2, KCNU1, RFPL4A, EDNRB, FBXL2, ADRB1, ROBO3, MIR670,
BOLL, MUC15, GJC3, CCDC150, CTSC, SATB2, BMPER, ITIH5, HAPLN1, CRHBP, CELF2, GABRB1, VEGFC, MED9, IWS1, MAP3K7, OR8G5, GRIN2C, PRSS12, GRM7, SEC13, PID1, UBTD1, GRAMD1C, LYRM7,
SPRR2G, ZIC1, SNAPC3, GNB4, VIP, LIPF, BCAT1, FAR2, NLRP10, KCNH7, ST6GALNAC4, RFPL3, OR2W1, OR6C3, MEIS2, ATF3, FCGR2A, IFNA13, LCE3A, GPR151, SAA1, TCF21, ABCB4, LHFPL3, CACNB4,
PCDHB7, OR2K2, CD40, PTTG3P, ASPM, DUOX2, PHACTR3, OR6K6, GABRB2, SYT11, CAMK4, MBIP, USP29, BRS3, SERPINB5, LEF1, GBE1, NFIA, NPL, CADM2, TGFBR1, TMEM59L, HECW2, ARHGEF7, KRTAP12-2,
PLA2G4A, USP2, ACHE, ZNF655, OR6C75, ZSCAN5A, MEIS3P2, APBB1IP, ZIC2, SLC22A2, CYP2S1, OR8U8, SCTR, APLNR, SAA2, SCGN, OR10A6, CEACAM3, GNG10, MIR184, KCTD12, MECOM, MEIS1, HIGD2A, LILRB1,
SNAI2, IL1RAPL1, KRTAP10-9, CDH22, ZKSCAN4, CNTNAP2, CEP170, KIR2DL2, TSLP, MIR31, SNTB1, KRTAP10-10, MTX2, MKKS, BDNF, KRTAP9-9, LPO, SEMA3A, MSC, KRT6A, TAGAP, PTPRZ1, GRM8, GSX1, THBS2,
MYL1, TNFRSF11B, GSX2, CCL2, LCE3D, CRBN, MIR100, HRK, GALNT13, OR8K3, KCNK2, LILRA4, RYR3, TMLHE, HOXB6, IL2RA, SFRP5, OR10H2, TCF4, CLEC12B, CACNG8, GYS2, KRTAP4-6, HFM1, SP140L,
CLEC5A, ELK3, CLEC1B, IGSF1, KRTAP4-1, HAND1, BMP3, ZNF202, SLC24A3, ADAMTS20, GRIA4, OR2AG1, ATG7, SENP7, PTF1A, GJD2, PGLYRP4, KIR2DL5A, KIR2DS2, MYH1, TSSK2, SCN1A, CFH, RPH3A, OS9,
FCRL5, KIR3DL2, SERPING1, COL4A2, FMO2, CEACAM1, PSMG1, DAPP1, NALCN, NMBR, SLC16A9, EGR4, RB1, SLC1A3, KRTAP11-1, TMEM233, MC3R, IL22, SLFN12, KLF17, ANGPT1, COL6A3, GFRAL, NAA50, TBX3,
GZMB, EDIL3, CYP24A1, OR7G3, ADAM21, RYR2, ADAR, OR10V1, OR2T5, IL18RAP, OR1D4, CCNA1, CCL11, CHSY3, RP1, OPRK1, PAX6, EN1, OPA1, MAN1A1, CD209, LTBP4, KCNJ8, CEACAM4, OR5K3,
OR6C65, TRPC4, PRG4, DCHS1, MRPL39, SST, ITGBL1, GPR63, PRICKLE1, RPS6KA2, AFF2, MAS1, CHRFAM7A, KRTAP10-6, RSPO2, ETV4, OPRD1, OR5C1, SLFN5, KRTAP26-1, OR8J3, SGCG, HELB, SERPINB4, IL11,
CALN1, CNTNAP4, CDH11, LGSN, CYP2R1, PRDM6, LCE3E, LRRTM1, USP50, WNT7A, COL25A1, TPBG, OR1A2, HMX2, OR1I1, GNAL, MYH4, ARPP21, GAD1, CHST4, OR4K2, STK38L, NCAM1, GTSF1, TRIM6,
GKN1, CD1D, RTN4, FGF10, SPHKAP, ANKRD45, OR4K1, OLIG2, CHMP2B, SNCAIP, GPR88, ZPLD1, TAF1, KRTAP9-3, RAD21, SRI, POLR1B, BHLHE23, CBX8, CLCA3P, GZMH, OR8B8, OR52H1, BNC1, LY6H,
HTR1F, RAD21L1, MIR155HG, CBLN4, CFHR3, OR5W2, FXYD6, OR10J3, RAX, NEUROD6, SH3BP5L, PPEF2, SLC22A9, KBTBD8, MKLN1, DPP6, PTTG1, ZIC5, OR2A12, PCDHB13, PDE3A, SYT15B, CCL13, RNF222, PTCHD1,
CACHD1, NPAS4, RBM19, HCN1, OR1F1, HTR7, CHODL, GABRG1, PROKR2, ESRRG, SYT10, PSG9, CACNB2, GNPDA2, VANGL2, PRSS16, PMP22, KIR3DP1, FCRL2, OR8D2, DGKI, TSGA13, ZEB2, GORAB, CHST9,
CASP14, IFNA1, TFG, ADAMTS17, SEZ6L, SIPA1L2, DCAF4L1, WRN, SULT1E1, PIP5K1B, UBASH3B, TM9SF4, DBNDD2, PYGO1, DISP1, ELAVL4, ZNF516, TIE1, BLOC1S1, KCNA2, AHSP, UQCRFS1, FKBP1C, KRTAP4-12, RNASE11,
CPNE1, OR2AG2, KRTAP10-3, TRPC6, TAS2R14, NLGN1, RXFP1, SGCE, OR10G8, RAB30, NEGR1, DKK1, OR11A1, HLA-DQA1, CIDEC, FAM170B, OC90, MIRLET7A2, PITX2, CMA1, PRRX2, OR6C70, KCNAB1, GLT1D1, OR1E3,
VAX1, CNR1, TRIM40, PKHD1L1, MTR, LY96, PCSK5, PEX5L, RUNX1T1, SNRPB2, C7, OR12D3, IFNA10, ZSCAN5B, PNCK, ST8SIA2, JAM2, SLC35F1, NTS, RBMXL2, L3MBTL4, MYBL1, TM6SF1, OR2J3, LAIR1,
CCK, FMNL3, ST8SIA4, RFPL2, C1QTNF7, CLDN18, CNTN6, FSCB, OR12D1, TRIM29, DHH, PRKCQ, WDR17, PCDHB8, GJA5, BSX, LRRC3, GATM, ZDHHC14, PWP1, SLFN14, TMEM71, FSTL5, OR56A3, GOPC,
KCNA6, SPRR2A, TYR, PLAG1, LILRA1, FGD5, TMEM200C, SNORD123, IFNA17, BMP7, OR51B4, HSD17B13, COL20A1, TM4SF20, TNR, A2M, GABRR3, BMP2, DDX17, SLC6A20, ADAM33, CCBE1, TRIM34, PCDH10, SLC16A12,
DPH5, SERPINB13, VCAN, NTSR1, LHX8, TEX9, ZIC4, PCDHGB8P, SLC22A10, OR8B12, FZD1, POU6F2, PRSS36, LCE3C, OR7A17, KIR3DL3, GDF10, CFHR4, MTTP, HOXB8, CD33, GRP, TIMP3, TAX1BP1, ANKS1B,
CATSPER1, AICDA, SLFN12L, TMEM132E, SPATA18, KRTAP10-8, FGF2, POU4F2, PAX2, PCDH7, OR6B2, KIR2DS1, ETV5, LYPD5, GRM1, PDZRN3, SAMD12, OR52A5, PRSS35, HEATR1, PCDHB2, IQCF6, OR2T4, IKZF1, PTH2R,
OR6C6, OR4X2, SH3GL2, SGCZ, NPAS1, CD40LG, SLFN13, ZFP82, OR1N2, CLEC12A, IFNA7, OVCH2, NOVA1, RFC3, SLC32A1, HSF2, DOK5, IFNA6, PPP2R5C, ESR1, PRPS1L1, EXOC3L2, ACAN, GALNTL6, RNASE2,
HTR1B, PCDHGA12, NKX2-8, SLC17A7, TRIM27, KLK1, LGI2, VAT1L, OR1E1, IL20, OR10H1, PVALB, RNF39, IFNA8, TRAK1, KCNN1, ZNF804B, OLR1, IFNA21, RAP2A, RBM17, OR2D3, OR5I1, NOG, ZSCAN5C,
CD84, AMPH, UGGT2, KIR3DL1, POM121L2, UNC13C, KIR2DP1, OR8D1, ROR2, VGLL2, TMPRSS15, CASP12, PRPF8, DCAF4, BATF3, ATP13A5, MMP16, PCSK1, BMP4, LPAR4, UBD, KHDRBS2, TAAR9, OR2Y1, SLC10A2,
KLF12, NPY1R, UNCX, DNAJC5B, CASP5, RNGTT, JAM3, TACR1, OSR2, PPFIA2, LRRC4C, RNF19A, TSPAN12, KRTAP13-4, ZNF652, RTTN, LCE3B, DOK6, FRAS1, SLC26A7, CRH, CR1, ITGB2, DAD1, GK2,
VSTM2A, PRDM5, AFF1, TAS2R1, NPY2R, B4GALNT3, CACNA1A, FRMD4A, TRPC3, CYP27B1, OR8B3, SPEF2, GLP1R, OR1F2P, DNAJC22, FOXI3, OR8A1, CYP26B1, FGFRL1, FXYD6P3, UBQLN3, ZKSCAN3, GPR176, GNAT3, SIGLEC6,
DOCK3, KRTAP4-7, PCDHB1, RBM11, MMP9, REG1B, SLC39A12, CCDC39, FOXA3, FANCL, PSG1, PTN, CDH10, PAPPA, KLF14, CNTN5, ESRRB, CPS1, AJAP1, OR2B11, OR5A2, S1PR1, HBB, NR2E1, ACMSD,
HTR2C, NEDD1, PRR16, KRTAP10-11, NPFFR2, ABCA6, SIGLEC14, KCTD8, SOX21, COX7B2, ADCYAP1R1, MACC1, NOL4, ALMS1, SOX4, POP4, KRTAP10-4, KRTAP10-12, FEZF2, CLEC6A, ANK3, SDR16C5, NTRK3, SLC38A4, POU3F1,
RASSF9, BARHL1, MYO3A, OR51A7, CD69, CCDC85A, WDR72, OR1D2, PTPRT, OR4C15, OR5V1, OR5A1, ADO, JDP2, SLCO1B7, OLIG3, TGFB1, RHOJ, ACTN2, SPACA1, MSI1, SPATA17, OR10J1, OR4F15, MUC16,
OR1L4, LHFPL4, MYL4, PRRX1, OR6C1, GNAT1, SOX17, SORCS1, OR4D10, PAX4, OR10H4, LRFN5, CNIH3, SPATA19, CEP57, OR2F1, OR1A1, WDR49, DMRT3, LMO3, NIPAL2, KSR1, SERPINB8, COMMD3-BMI1, TFEC,
HGF, EMX2, EPHA3, ATP10B, GIP, PIK3R5, VSNL1, WIZ, PDGFRA, ABI3BP, VGLL3, SYVN1, SPRR3, ALDOB, CDK6, INSC, OR5M8, COL15A1, NR2F2, FBXO39, GAB4, HMX1, PSG3, RGS18, TGFBR2,
KIF4A, MED30, TMPRSS11D, FGF6, JAK2, SYN2, NPTX2, QSOX1, SPATA4, OR4N5, GJA1, CDH2, ETV6, OR4B1, ISL1, STAC, KCNT2, MYO10, EBF3, IGF2BP3, TMEM39B, RNASE3, OR2J2, FAM131B, ZSCAN5DP,
MYOD1, SYCP1, SLC44A3, CD200R1L, POLR2K, OR10T2, LAIR2, MAGI2, KRT77, VN1R3, MIR1179, MRPL16, GUCY2GP, TKTL2, GPM6A, GPC1, ERP29, GAP43, OR5AP2, BECN1, CD3G, GRXCR1, CELF4, GABRA5, IKZF2,
PGLYRP3, MYH2, MNDA, MIR128-2, PTH2, SHISA7, GAS2, MFGE8, EMILIN2, G2E3, CMC1, RFPL4AL1, NCAM2, PRDM12, S100A7, ROBO1, CCL8, PHOX2B, GABRA6, CPA4, AKR1B15, GPNMB, CWF19L2, MIR876, RNF13,
FGF9, KCNJ6, CNN3, SERPINI2, IFNA4, ZDHHC3, SNTG1, FCAMR, NDST4, PTGS2, OR13C9, KCNA3, LRRK2, CPXM1, MIR124-3, TMEM184C, NKAIN3, VN1R4, BICC1, PDE1A, NKX2-3, GABRA2, LILRB5, OR3A3, DEFB124,
CD163, PLCL1, PTGER3, OR52N2, LRP1B, DDX4, NELL1, ZFP62, TIPE3, ASPHD2, NEUROD2, POU3F4, MYT1L, KIF4B, FGF3, CCL1, SCHIP1, SPTAN1, CNGA4, C1D, SOX2, ANP32CP, SNX2, LMX1B, DKK3,
CHL1, EYA4, CLEC1A, COL1A1, SYPL2, NLGN4Y, RGMA, GPX5, SUN3, EOMES, ATP6V1C1, GRIN3A, TEAD2, AGR2, KCNA7, DCC, C2CD4B, SCN9A, DENND2C, TFPI2, IAPP, REG1A, AGBL4, PAM, NR5A1,
OR10Q1, CHM, CYP7B1, ONECUT3, MIR154, CNTNAP5, MIR489, LDB2, PRMT8, KIR3DS1, RSU1, COLEC10, FAM163A, SHKBP1, KIR2DL5B, GLS2, PRKG1, KCND2, VAMP1, COL19A1, L3MBTL3, MIR802, VN1R2, RIPK3, ASPA,
CXCR4, NOX3, CYTH3, CPNE8, MIR217, FKBP1A, LHX6, QTMAN, NUAK1, EIF1B, CBX7, LILRA6, FLRT2, KCNA1, TLR2, CDH6, WNT1, SLC1A6, MKX, OR5AK3P, OR4D6, RALYL, NUBPL, KRT26, KIR2DL1,
KLHL31, PCSK2, ALKBH3, SSX2IP, GRIN2B, HBE1, SVOPL, ASPH, EPHA5, WNT6, GLB1L3, KRTAP10-1, CSTF2T, MAFA, SPON1, PLA2G2A, SACK1B, OR9K2, OR51V1, PCDHGA1, CKAP2, RCSD1, OR6B3, PRRG3, CRIPT,
ACSM4, HHLA1, HLA-DQA2, CXCL9, NRIP1, CLEC2D, FPR1, SEMA5A, PTGDR, SLCO6A1, RPRD1A, COMMD2, ARAP1, EBAG9, BMI1, FTMT, NDST3, NLGN4X, AUTS2, CNRIP1, MIR30D, C1QL1, SPAG6, PTH1R, GRIK3,
FOXJ3, MC4R, OR52N5, LTB, SERPINB10, RAB38, DEFB123, PSG4, TACR3, OLFM3, KIF23, HS3ST3A1, FEZF1, YARS2, VSTM2B, ARX, USP14, OR52N4, SLC22A25, DTX4, OR5AK2, VAV2, ALX1, CAMK1G, LGR5,
COMMD8, SULF1, KERA, NTNG1, TRPA1, OR7C2, KRTAP9-7, UPK1A, RSPO1, OR52D1, ABCC9, SOX30, TLL1, BTBD17, HTRA1, UQCRFS1P1, ETV1, ENPEP, OR7A2P, OR1Q1, KLHL32, BEST3, SLFN11, CACNA1E, TAAR8,
SIRPB1, CR2, TAAR6, THNSL2, FGF5, TAS2R7, C1S, KCNK4, CALB1, ZDBF2, BCDIN3D, PPP1R3A, FNDC1, TMEM117, NRG3, OR14J1, MS4A13, GBP7, GEM, PIK3C2G, SVEP1, TMEM108, UGT2A3, NDUFB6, SLCO1B1,
CST6, VEZF1, KCNA5, PTPRO, CYP2A13, CRYGC, SNAP25, TRPS1, DCAF4L2, PAQR3, PSG6, SAMSN1, KRTAP19-1, ICAM5, GPR4, FAT3, MRGPRX2, LILRA5, ARHGAP31, TEKTL1, SHOX2, CCND2, BHLHE22, EN2, EZH2,
KRTAP9-8, DDO, GJC1, SEMA6D, FERD3L, S100A7P3, FGFBP1, CRLF1, OR4D11, HOXB7, RAD50, NXNL1, HRG, TEKT3, BCL11A, RABEPK, PDE5A, NECAB1, NOTUM, LHX5, SPINT3, OR6C76, CEACAM7, MAST3, ZNF35,
LRRC18, ILDR2, EPHA6, RAB3GAP1, PTHLH, AADACL2, KLRB1, MIR124-2, KRTAP4-11, NELL2, GC, PENK, CLEC9A, STK32A, KRTAP9-2, IFNE, DNER, TSPYL1, SPHK1, NPBWR1, ADCY8, METTL13, HCK, SLC30A8, KCNH5,
CNTN1, CACNG2, FOLR2, ANGPTL7, GALR2, FOXA2, CLOCK, OR1L6, SLC5A8, OR8D4, SPTA1, SERPINB3, SPINT4, ZSWIM2, LRRCC1, COL11A1, OR13C8, PRG2, FGF14, GPR83, CLEC4D, GABRA1, GFRA4, ZNF474, MED6,
C5, OR1D5, ADAMTS18, CLCN6, SOX14, KPNA4, PYHIN1, AGXT2, CALCR, WSCD2, ACO1, DGKK, SLC6A13, KRTAP9-4, ITK, NKX2-4, DTYMK, CLDN22, TAAR1, CDH9, GTF3C3, FCRL3, BMP5, TMPRSS11A, MEOX2,
NOS2, CR1L, ASPDH, CLEC4E, OR4C6, CACNG7, TMPRSS12, ZFPM2, MIR129-2, MIR218-1, ARRDC4, CDH20, SLC16A7, OR10G7, CYP2A6, KLK7, DCUN1D4, CALCA, ABCB7, MTAP, FGF20, KRT33A, IL17A, FGB, RPS17,
GABRA3, RUNX1, DBX1, FGF23, NLRP3, NLRP6, PASD1, RNF20, SYT1, WNT2, RAG1, ZSCAN4, ZNF804A, CCDC63, SPRR4, NPTX1, KIR2DS3, PEX10, SIRPD, CBX4, MEF2C, LGI1, TMEM220, FRMD6, IFNA14,
CLRN1, SLC2A13, CLVS1, SIGLEC5, OR51Q1, OR10C1, KRTAP13-2, COL12A1, MASP1, MIR744, FOXP2, TMEM229A, TEKT1, KRTAP9-6, SPRR2D, DPF3, F11, ZNF521, HAND2, AXL, FUT8, CALCRL, IGLON5, NKAPL, AHR,
GBP4, PADI2, ABHD4, SV2C, SIRPG, SCN10A, CNBD1, MORC1, COL1A2, OR51G1, MTNR1A, TP53INP1, RGS6, GABRA4, PPIC, RBMS3, TMEM132D, AARS2, OR10H3, NLRP9, HOXB3, CCL7, ATP10D, OR2J1, GRIK1,
CASR, OXR1, ADCYAP1, HDDC2, CASK, PKD2, MRGPRX3, GSTCD, HSPB3, ONECUT1, PSG8, CD300LB, KRTAP12-3, ATF7IP, GAB2, KITLG, CA2, DKK2, SFMBT2, OR6C74, SLC15A1, MRPS6, IFNA2, SP8, SNTG2,
PPM1N, OR6X1, NLRP5, FGA, MFAP5, HECW1, HMG20A, CTSO, DPPA2, MYO16, HTR5A, MRPS30, DNAH9, EHD4, KCNMB4, OR1L8, HEPHL1, SERPINB7, MLPH, OR51T1, DLX6, OR2F2, XKR4, TNIP3, NKAIN2,
OPN5, MPPED2, CYYR1, BACH1, CADM3, ETNK1, LRRC4B, UTP23, ZFHX4, CEACAM5, PDE10A, TRPC7, PCDHA10, BYSL, CHMP1B, RFPL1, CASP6, OR13F1, PCDH15, SPRED1, CPEB2, SCN7A, ASXL3, SUSD5, ASTN1,
RP9, TMPRSS11B, IDS, RSPO3, MUC21, POU3F2, SLCO3A1, CHRNA3, YPEL4, KRTAP10-5

Gene list: H3K27me3 ChIP-Seq of VCaP cells.
